Organism: Saccharomyces cerevisiae
Source: YeastCyc, ConsensusPathDB

Genes (6):
BNA1, BNA2, BNA3, BNA4, BNA5, BNA7

Pathway: tryptophan degradation to 2-amino-3-carboxymuconate semialdehyde
